Organism: Homo sapiens
Source: GeneSigDB
Tissue: Lymphoma
Study organism: Human
Platform: Custom cDNA Array
Source paper: PMID 12782714, TableS3c1

Genes (49):
AGER, AGL, AGTR1, ASL, ATF4, CACNB2, CALB1, CBX3, CCNE1, CDC42, CHI3L2, ENPP1, F2R, FDFT1, FOSL1, HPN, KPNA1, LGALS7, LTF, MAPK7, MAPK9, MFN1, MMP16, MPI, MRPL3,
MTHFD1, MYCN, MYH9, NAGLU, NDUFA5, NMU, NNMT, NR1H4, NRG1, PCYT2, RPL36AL, SEMA3B, SF3B3, SRM, STAT5B, STK4, SYT1, TAF12, TEAD1, TGFBI, UQCRC2, VAV2, ZNF177, ZNF268

Signature: Lymphoma_Kari03_62genes
Table S3c.ÿSignature Membership Unique Genes: FDFT1 farnesyl-diphosphate farnesyltransferase 1 Signature Genes
